Organism: Candida albicans SC5314
Source: Gene Ontology annotations
Aspect: biological process
Evidence codes: IBA biological aspect of ancestor; IEA electronic annotation

Genes annotated directly (5):
- CAALFM_C111620WA (uncharacterized protein): acts upstream of or within, IEA | involved in, IBA
- CAALFM_C404180CA (uncharacterized protein): acts upstream of or within, IEA | involved in, IBA
- CAALFM_CR03540WA (uncharacterized protein): acts upstream of or within, IEA
- LRO1 (phospholipid:diacylglycerol acyltransferase): involved in, IBA
- SMP2 (phosphatidate phosphatase): acts upstream of or within, IEA

Further genes annotated to more specific terms (2):
ARE2, CDS1

GO term: lipid storage
The accumulation and maintenance in cells or tissues of lipids, compounds soluble in organic solvents but insoluble or sparingly soluble in aqueous solvents. Lipid reserves can be accumulated during early developmental stages for mobilization and utilization at later stages of development.
Identifier: GO:0019915
Synonyms: lipid retention; retention of lipids; sequestration of lipids; storage of lipids
Parent terms: is a nutrient storage
Child terms with annotated genes: lipid droplet formation (3)
